Organism: Homo sapiens
Source: Probes & Drugs

Targets (6):
- ADORA3 (adenosine A3 receptor): agonist; biochemical pActivity 7.8
- MAPT (microtubule associated protein tau): biochemical pActivity 6.75
- NPSR1 (neuropeptide S receptor 1): biochemical pActivity 6.4
- ADORA1 (adenosine A1 receptor): biochemical pActivity 8.22
- ADORA2A (adenosine A2a receptor): agonist; biochemical pActivity 5.3
- LMNA (lamin A/C): biochemical pActivity 5.2

Compound: APNEA
